# Decreased Heart Left Ventricle Size (MP:0010580)

Organism: Mus musculus
Source: Enrichr library KOMP2 Mouse Phenotypes 2022
Set type: genes associated with a phenotype
Resource: https://www.mousephenotype.org/

Genes (15):
Abhd3, Ascc2, Ccdc83, Eftud2, Emc4, Fbxo22, Gsdmd, Hilpda, Ints6l, Kdm2b, Phf21b, Prmt6, Trim37, Ube2z, Vav2
